Organism: Homo sapiens
Source: Harmonizome dataset GO Biological Process Annotations 2023
Set type: biological process
Association: gene-biological process associations from curated gene annotations
Measurement: association by literature curation

Genes (10):
- ADTRP (androgen dependent TFPI regulating protein)
- BMP5 (bone morphogenetic protein 5)
- CD200 (CD200 molecule)
- CD200R1 (CD200 receptor 1)
- CD300A (CD300a molecule)
- EMILIN1 (elastin microfibril interfacer 1)
- HMOX1 (heme oxygenase 1)
- HOXA7 (homeobox A7)
- SLAMF8 (SLAM family member 8)
- SLIT2 (slit guidance ligand 2)

Gene list: negative regulation of leukocyte migration
Any process that stops, prevents, or reduces the frequency, rate, or extent of leukocyte migration. (Gene Ontology, GO_0002686)
Link: http://amigo.geneontology.org/amigo/term/GO_0002686
